Organism: Homo sapiens
Source: Enrichr library PanglaoDB Augmented 2021
Set type: marker genes of a cell type
Resource: https://panglaodb.se/

Genes (144):
TREM1 TMIGD3 SLAMF8 CTSB CASR IL13RA1 AQP9 TYROBP P2RY6 C3AR1 SERPING1 EPHB1 TLR4 MARCO CX3CR1 C1QC ACP5 PTGS1 THBD TREM2 ADORA3 CD68 MMP19 LRRK2 SNX10
SEMA4D TNFAIP2 TLR2 HNMT PLVAP LRP1 MS4A4A TNFAIP6 SLC2A1 SLC7A7 CST3 HIF1A CTSZ SIRPA ZMYND15 RAB3B KCTD12 CTSK SPP1 IL1RN CEBPD VWF OLFML2B CD93 KCNMA1
FCGR3A HCK HMOX1 MMP14 MMP9 ITGB5 IL1R1 PTPRA NRP2 DAB2 TAS1R3 ARHGEF10L CA2 ITPR3 TCN2 PSAP PID1 CLEC5A EFNB2 TNS1 C1QA VSIG4 TMEM176B HK3 ENG
RNASE1 CSF1R LRRC32 FPR3 RGS18 SMAD4 CCL3 AGER SLC39A14 FCGRT THRA CHI3L1 ANPEP CCR1 ABCA1 GRM8 CD14 CLEC10A SERPINF1 CCL2 TMEM127 ITGA2 FOLR2 OSCAR TLR8
CYP27A1 MRC1 ITGB3 RASSF4 FAM20C TGFBI C1QB COL8A2 FCER1G PTH1R SIGLEC9 ESR1 TMEM176A TRPV5 ONECUT1 DCSTAMP CTSD LTB4R PLEKHO2 F13A1 ZBTB7A SIGLEC7 TNFRSF11A ACVRL1 CXCL1
VDR STAB1 SIGLEC1 ITGAV SLC15A3 DYSF CMKLR1 PTGS2 IRAK3 GSN EGFL7 CD163 MAFB SERPINA1 RIN2 TNFRSF11B SOST NUMB ITGB1

Gene set: Osteoclasts
